Regulation of Intracellular Protein Transport (GO:0033157)
Homo sapiens, Enrichr library GO Biological Process 2026

Set type: genes annotated to a Gene Ontology biological process
Resource: http://www.geneontology.org/

Genes (36):
TPR PTPN1 PDCD10 CDKN2A RAB29 ERGIC3 CEP290 TENM1 PRR5L GSK3B ATP13A2 ICE1 PLK3 IFI27 PTPN14 LCP1 OAZ1 NDEL1 RIPOR1 UHMK1 RUFY3 ZFAND1 CEP131 BMP4 ASPH
SH3TC2 KIF20B PCM1 OAZ2 SEPTIN8 B3GAT3 TGFB1 VAMP2 SIRT7 PCNT FRAT1
